# WARFARIN SENSITIVITY (disorder)

Organism: Homo sapiens
Source: DisGeNET, all sources
Class: Disease or Syndrome

Score 0.3 or more (3):
- CYP2C9 (cytochrome P450 family 2 subfamily C member 9)
- NQO1 (NAD(P)H quinone dehydrogenase 1)
- VKORC1 (vitamin K epoxide reductase complex subunit 1)

Score below 0.1, mostly text-mined (7):
CYP4F2, CYP2B6, F2, F7, PROC, PPIG, LOC110599569

UMLS: C2608079
